Phenotype: Abnormal metatarsal morphology
Species: Homo sapiens
Database: Human Phenotype Ontology gene annotations
Description: Abnormalities of the metatarsal bones (i.e. of five tubular bones located between the tarsal bones of the hind- and mid-foot and the phalanges of the toes).
Identifier: HP:0001832
Synonyms: Abnormality of the long bone of foot
Parent terms: is a Abnormal foot morphology; is a Abnormal lower limb bone morphology
Child terms with annotated genes: Metatarsal synostosis (8); Metatarsal osteolysis (2); Broad metatarsal (13); Metatarsus adductus (57); Aplasia/Hypoplasia of metatarsal bones (69); Flattened metatarsal heads (2); Thin metatarsal cortices (1); Abnormality of the fifth metatarsal bone (9); Expanded metatarsals with widened medullary cavities (1); Metatarsal diaphyseal endosteal sclerosis (1); Second metatarsal posteriorly placed (1); Distal tapering of metatarsals (1); Abnormal metatarsal ossification (1); Abnormality of the first metatarsal bone (14); Metatarsus valgus (21); Y-shaped metatarsals (2); Abnormality of the third metatarsal bone (1); Abnormality of the fourth metatarsal bone (16); Metatarsal fracture (1)

Genes with this phenotype in their diseases (9):
- PTPN2 (protein tyrosine phosphatase non-receptor type 2): Rheumatoid factor-negative polyarticular juvenile idiopathic arthritis (ORPHA:85408, occasional)
- IL2RA (interleukin 2 receptor subunit alpha): Rheumatoid factor-negative polyarticular juvenile idiopathic arthritis (ORPHA:85408, occasional)
- KIF22 (kinesin family member 22): Spondyloepimetaphyseal dysplasia with joint laxity, leptodactylic type (ORPHA:93360, frequent)
- STAT4 (signal transducer and activator of transcription 4): Rheumatoid factor-negative polyarticular juvenile idiopathic arthritis (ORPHA:85408, occasional)
- CD247 (CD247 molecule): Rheumatoid factor-negative polyarticular juvenile idiopathic arthritis (ORPHA:85408, occasional)
- SHOX (SHOX homeobox): Leri-Weill dyschondrosteosis (OMIM:127300)
- ANKRD55 (ankyrin repeat domain 55): Rheumatoid factor-negative polyarticular juvenile idiopathic arthritis (ORPHA:85408, occasional)
- PTPN22 (protein tyrosine phosphatase non-receptor type 22): Rheumatoid factor-negative polyarticular juvenile idiopathic arthritis (ORPHA:85408, occasional)
- IL2RB (interleukin 2 receptor subunit beta): Rheumatoid factor-negative polyarticular juvenile idiopathic arthritis (ORPHA:85408, occasional)

Further genes annotated to more specific terms (156):
CPLX1 IFT52 FBN1 NPR2 DLK1 FAT4 B3GALNT2 UBE3B ZBTB20 SKI HOXD13 GUSB SRY RFC4 NAA10 NALCN SIL1 GLI3 BMPR1B B3GALT6 RSPRY1 B4GAT1 REL MEG3 ZFX
RBPJ PIK3CD FIG4 LMBR1 SLC26A2 XPO1 HEPHL1 IQCE TUBB3 CTBP1 B3GLCT TGDS IFIH1 BCL11A TP63 SMOC1 NSD2 ABCC9 VPS35L MYH8 POR EZH2 GDF5 KCNJ2 COL4A1
FGFR2 FIBP WDR26 UBAP2L XYLT1 RIPK4 WHCR PEX7 TOP2B LRP5 PTH1R HINT1 TCF4 PEX2 GNAS TNNT3 RAB23 HOXA13 FBN2 B3GAT3 TWIST1 TBX5 FGD1 CHSY1 RAB3GAP2
TNNI2 VPS13B TRPS1 VAC14 PIGS EBF3 ITPR1 ARID2 PRMT7 PEX1 FKTN IFT56 SMARCA2 LMNB2 POMGNT2 KNSTRN CDC42BPB MAPK1 WNT7A PRKAR1A PTHLH RAB33B FGF9 LZTFL1 PHYH
ADAMTS10 DCHS1 FGFRL1 PORCN DYM PEX5 DDR2 MAFB HDAC4 COL2A1 SALL1 PDE4D FGFR1 IFT140 ALDH3A2 LARGE1 DHCR7 SOX9 TRPV4 POMK POC1A CANT1 RTL1 HSPG2 ELFN1
CACHD1 RXYLT1 FLNB AKT1 EP300 POMT1 NEK1 ZNF407 ERI1 MAP3K7 SH3PXD2B FKRP POMGNT1 ACVR1 MAP3K20 PIEZO2 IHH PRG4 FLNA PRKG2 MMP2 POMT2 ATL3 ERCC6 DAG1
CRPPA CHST3 DHCR24 COG4 SLC35A2 LETM1
